Organism: Caenorhabditis elegans
Source: WormEnrichr library Anatomy GeneRIF Predicted zscore
Set type: genes predicted for the term from their co-expression with genes already linked to it

Genes (200):
syd-9, unc-2, fmil-1, magu-4, ltd-1, T19C3.4, nep-21, slo-1, asd-2, max-1, C11E4.6, Y67D8C.9, sol-1, rhgf-1, jph-1, ptb-1, chts-1, zag-1, unc-9, che-2, cdk-14, ttbk-7, unc-79, sup-12, zig-8,
dep-1, clc-6, frm-3, bug-1, magu-3, eva-1, unc-36, cutl-28, unc-6, ptp-1, syg-2, ptr-5, rgs-6, W03G11.4, daf-19, F32B5.7, F45E1.1, ceh-48, klc-2, unc-53, unc-103, cka-2, gogo-1, lin-11, abts-3,
toca-1, unc-18, ric-3, K09F5.6, nhr-40, lntl-1, syg-1, rgs-1, Y9C2UA.1, unc-14, exp-2, T28D6.4, C48B4.3, fmi-1, ndx-1, nssp-60, ctbp-1, shn-1, nep-16, unc-41, ncam-1, F25F8.1, zfh-2, ZK287.1, vab-9,
jnk-1, unc-86, unc-73, F47G4.4, lron-3, acy-3, qui-1, ZK265.7, lgc-39, C35E7.4, gar-3, efn-2, stn-1, wrk-1, unc-10, T13H5.1, F10E7.9, B0198.3, mig-39, ddr-2, hlb-1, F14B8.5, F11D5.1, cest-19, C29H12.6,
F54E4.3, clip-1, lad-2, madd-2, unc-70, soc-2, H01G02.3, spc-1, mapk-15, marc-5, unc-43, uig-1, nhr-1, marc-4, pitp-1, Y64G10A.7, unc-80, cdh-9, unc-83, rig-1, vab-3, R07G3.8, Y73F8A.5, atgp-1, syd-1,
mpz-1, kin-29, rhgf-2, gpa-7, ceh-6, tmc-2, F28E10.1, cutl-26, apl-1, sad-1, jmjd-3.1, agr-1, rpm-1, C56G2.4, F38B6.6, H10E21.5, acy-1, gbb-1, F10G8.8, bam-2, F57A8.1, egl-30, T14B1.1, tbc-7, arcp-1,
ccb-1, K05F1.6, nlr-1, cdka-1, F43B10.1, plc-1, unc-115, dyc-1, tns-1, che-3, sem-4, unc-44, ptp-3, inx-1, F07A5.4, spv-1, rrc-1, nhr-3, unc-104, lev-10, cmk-1, magu-2, H11E01.3, tag-278, exc-7,
nab-1, F33G12.6, C02B10.3, madd-4, sup-37, aex-3, jip-1, rig-3, nsy-4, rbf-1, che-12, plx-2, unc-1, lrch-1, cpna-5, twf-2, F42C5.9, gid-2, W06H8.6, ttx-1, unc-13, ldb-1, nrx-1, egl-19, exc-5

Set: sensillum
